Organism: Rattus norvegicus
Source: Rat Genome Database disease ontology annotations
Evidence codes: ISO sequence orthology

Genes annotated directly (1):
- Hp (haptoglobin): ISO PMID:21388634

Disease: pasteurellosis
A primary bacterial infectious disease that results in systemic infection, has material basis in Pasteurella multocida, which is transmitted by animal bite, scratch, or lick. The infection has symptom joint pain has symptom fever, has symptom rigors, has symptom pneumonia, has symptom meningeal irritation, and has symptom tachycardia.
Identifier: DOID:11055
Synonyms: pasteurella infection; pasteurella infections; pasteurella infectious disease; pasteurelloses
Parent terms: is a primary bacterial infectious disease; is a Pasteurellaceae Infections
